# CONE DYSTROPHY

Organism: Homo sapiens
Source: Enrichr library ClinVar 2025
Set type: genes associated with a disease
Resource: https://www.ncbi.nlm.nih.gov/clinvar/

Genes (18):
ABCA4, BBS5, CABP4, CACNA2D4, CDHR1, CERKL, CFAP410, CIMIP3, CRB1, GUCA1ANB-GUCA1A, GUCA1B, GUCY2D, KCNV2, PDE6C, PRPH2, RPGR, SRD5A3, WDR19
